# GUK1

Organism: Homo sapiens
Source: Harmonizome dataset Pathway Commons Protein-Protein Interactions
Set type: interacting protein
Association: protein-protein associations from low-throughput or high-throughput protein-protein interaction data
Measurement: association by data aggregation

guanylate kinase 1. The protein encoded by this gene is an enzyme that catalyzes the transfer of a phosphate group from ATP to guanosine monophosphate (GMP) to form guanosine diphosphate (GDP). The encoded protein is thought to be a good target for cancer chemotherapy. Several transcript variants encoding different isoforms have been found for this gene. [provided by RefSeq, Jun 2011] (NCBI Entrez Gene Database, 2987)

Genes (167):
ACTB, ALB, ALDOA, ANGPT2, ANKAR, ANXA2, ASPH, ATP1A1, ATP5F1A, ATP6V1G2, BOLA2, BPNT1, CAB39, CALB1, CALCOCO2, CALM1, CALU, CDIPT, CEP290, CKB, CKM, CKMT1A, CNTNAP2, CPLX1, CRISPLD2,
DCD, DDAH1, DNAJA1, DNM1, DPYSL2, DRC4, DSG1, DSP, DTD1, DYNLL1, ECH1, EEF1A1, EIF5A, EMD, ENO3, ERC2, EXOC1, EXOC4, FAR1, FBXO2, FH, FLG2, FLNA, FLNC, FSCN1,
FYCO1, GAPDH, GDI1, GDI2, GEMIN2, GEMIN4, GNAI1, GPC4, GRB10, GSTM1, HADHA, HADHB, HBA2, HIRIP3, HNRNPA2B1, HNRNPD, HNRNPF, HRNR, HSP90AA1, HSPA5, HSPA6, HSPA8, HSPA9, HSPB1, IGHG1,
IQCB1, IQGAP3, ITGA11, LDHAL6A, LOX, LPCAT2, LTN1, MAG, MAP1B, MAPRE1, MDH1, MRPL16, MSR1, MYH9, MYO1C, NAP1L1, NEFM, NUDT3, NUP188, OXCT1, PAFAH1B1, PCP4, PCP4L1, PEA15, PEBP1,
PFDN2, PGAM1, PGD, PGK1, PPP3R1, PRDX1, PRKDC, PSMA1, PSMA2, PSMA3, PSMA4, PSMA5, PSMA6, PSMA7, PSMB1, PSMB2, PSMB3, PSMB5, PSMB6, PSMB7, PTPN11, QDPR, RAB14, RAB1A, RAB35,
RAB3C, RCN2, RNH1, RRBP1, SEC16A, SERPINH1, SGPL1, SH3BGRL2, SKP1, SLC25A3, SLC5A3, SMN2, SPATA24, SQOR, STXBP1, SVOPL, SYN2, THBS1, TPI1, TRIM21, TUBA1A, TUBA1B, TUBA1C, TUBA4A, TUBA4B,
TUBB, TUBB2A, TUBB3, TUBB4B, TUBB6, TUBB8, TWF2, UBC, UBE2K, UBE2V1, UBE2Z, UBE3B, UCHL1, VAMP2, XPOT, YBX1, YWHAB

Link: http://www.ncbi.nlm.nih.gov/gene/2987
